GO term: neural keel formation
Species: Danio rerio
Database: Gene Ontology annotations
Description: The formation of a thickened region of the neurectoderm that is roughly triangular in cross section. The neural keel develops from the neural plate and develops into the neural rod. Neural keel formation occurs during primary neurulation in teleosts.
Identifier: GO:0014025
Parent terms: is a anatomical structure formation involved in morphogenesis; part of neural rod formation
Aspect: biological process
Evidence codes: IMP mutant phenotype

Genes annotated directly (1):
- hoxb1b (homeobox B1b): acts upstream of or within, IMP PMID:24449840
